Organism: Mus musculus
Source: SMPDB, Enrichment Map gene sets
Note: members projected from human orthologs

Genes (40):
Abcc8 Abcc9 Adrb1 Atp1a1 Atp1a2 Atp1a3 Atp1b1 Atp1b2 Atp1b3 Atp2a2 Cacna1c Cacna1g Cacna1h Cacna2d2 Cacnb1 Chrm2 Dlg1 Hcn4 Kcna5 Kcnd3 Kcne1 Kcne2 Kcnh2 Kcnj11 Kcnj2
Kcnj3 Kcnj4 Kcnj5 Kcnj8 Kcnk1 Kcnq1 Prkaca Prkar1a Ryr2 Scn5a Slc8a1 Snta1 Sntb1 Sntb2 Tpm2

Pathway: Flecainide Action Pathway
Identifier: SMP0000331
